oxoglutarate dehydrogenase (succinyl-transferring) activity
Gallus gallus, Gene Ontology annotations

Catalysis of the reaction: N(6)-[(R)-lipoyl]-L-lysyl-[dihydrolipoyllysine-residue succinyltransferase] + 2-oxoglutarate + H+ = N(6)-[(R)-S(8)-succinyldihydrolipoyl]-L-lysyl-[dihydrolipoyllysine-residue succinyltransferase] + CO2.

Identifier: GO:0004591
Synonyms: oxoglutarate dehydrogenase (lipoamide) activity
Parent terms: is a oxidoreductase activity, acting on the aldehyde or oxo group of donors, disulfide as acceptor
Aspect: molecular function
Evidence codes: IBA biological aspect of ancestor; IEA electronic annotation

Genes annotated directly (2):
- OGDH (oxoglutarate dehydrogenase): enables, IEA; IBA
- OGDHL (oxoglutarate dehydrogenase like): enables, IEA; IBA
